Structure: palmar pad
Species: Mus musculus
Database: Alliance of Genome Resources curated wild-type expression
Identifier: EMAPA:18489
Parent terms: is a metapodial pad; part of hand
Aspect: anatomical structure

Genes expressed here (18):
- Foxc1 (forkhead box C1): (TS27, RT-PCR) PMID:19270025; (TS28, RT-PCR) PMID:19270025
- Lef1 (lymphoid enhancer binding factor 1): (TS24, RT-PCR) PMID:19270025; (TS25, RT-PCR) PMID:19270025
- Ptch1 (patched 1): (TS27, RT-PCR) PMID:19270025; (TS23, RT-PCR) PMID:19270025; 3 more
- Wnt10b (WNT family member 10B): (TS24, RT-PCR) PMID:19270025; (TS25, RT-PCR) PMID:19270025
- Foxi1 (forkhead box I1): (TS28, RT-PCR) PMID:19270025; (TS27, RT-PCR) PMID:19270025
- Foxa1 (forkhead box A1): (TS28, RT-PCR) PMID:19270025; (TS24, RT-PCR) PMID:19270025; 3 more
- Shh (sonic hedgehog signaling molecule): (TS24, RT-PCR) PMID:19270025; (TS23, RT-PCR) PMID:19270025; 3 more
- Edar (ectodysplasin-A receptor): (TS25, RT-PCR) PMID:19270025; (TS27, RT-PCR) PMID:19270025; 3 more
- Foxa3 (forkhead box A3): (TS28, RT-PCR) PMID:19270025; (TS27, RT-PCR) PMID:19270025
- Foxa2 (forkhead box A2): (TS27, RT-PCR) PMID:19270025; (TS28, RT-PCR) PMID:19270025
- Dkk4 (dickkopf WNT signaling pathway inhibitor 4): (TS25, RT-PCR) PMID:19270025; (TS24, RT-PCR) PMID:19270025
- Krt75 (keratin 75): (TS28, immunohistochemistry) PMID:19270025
- Prrx2 (paired related homeobox 2): (TS25, RNA in situ) PMID:7577675
- Krt77 (keratin 77): (TS24, RNA in situ) PMID:17330888; (TS28, RT-PCR) PMID:19270025; 2 more
- Krt79 (keratin 79): (TS27, RT-PCR) PMID:19270025; (TS28, RT-PCR) PMID:19270025; 3 more
- Eda (ectodysplasin-A): (TS23, RT-PCR) PMID:19270025; (TS28, RT-PCR) PMID:19270025; 3 more
- Prrx1 (paired related homeobox 1): (TS25, RNA in situ) PMID:7577675
- Gli1 (GLI-Kruppel family member GLI1): (TS23, RT-PCR) PMID:19270025; (TS25, RT-PCR) PMID:19270025; 3 more
